MUC20
Homo sapiens, miEAA, miRTarBase mature

microRNAs (39):
hsa-miR-4433a-3p, hsa-miR-6507-3p, hsa-miR-6767-3p, hsa-miR-7160-5p, hsa-miR-4478, hsa-miR-520g-3p, hsa-miR-590-3p, hsa-miR-485-5p, hsa-miR-6504-3p, hsa-miR-510-5p, hsa-miR-4735-5p, hsa-miR-3664-3p, hsa-miR-6893-5p, hsa-miR-6884-5p, hsa-miR-6751-3p, hsa-miR-4252, hsa-miR-500b-3p, hsa-miR-6715a-3p, hsa-miR-6807-5p, hsa-miR-2114-3p, hsa-miR-520h, hsa-miR-3190-5p, hsa-miR-1199-5p, hsa-miR-3929, hsa-miR-1827,
hsa-miR-3973, hsa-miR-940, hsa-miR-4695-5p, hsa-miR-665, hsa-miR-4775, hsa-miR-4649-3p, hsa-miR-7151-3p, hsa-miR-4768-3p, hsa-miR-181a-2-3p, hsa-miR-4722-5p, hsa-miR-6808-5p, hsa-miR-4438, hsa-miR-136-3p, hsa-miR-6823-3p
